Organism: Homo sapiens
Source: Harmonizome dataset COMPARTMENTS Curated Protein Localization Evidence Scores (part 3 of 3)
Set type: cellular component
Association: protein-cellular component associations by integrating evidence from manual literature curation
Measurement: association by literature curation

Genes, continued:
RRS1, USP8, USP1, USP3, USP4, USP6, USP7, TGIF2, TGIF1, BGN, ETFDH, MYO5C, MYO5A, GBP2, GBP1, APH1A, STAT4, STAT3, STAT2, STAT1, CEP162, PLG, SUCLG2, SUCLG1, ALDOA,
ALDOC, ALDOB, HAO1, HAO2, ZNF74, LNPK, GIPC1, FZR1, CD2AP, IGKV3-20, NOM1, NFIB, SLC8B1, SELENOT, ATRN, NFIC, NFIA, SELENOK, CAVIN1, NFIX, SELP, TCOF1, ITGA1, ITGA3, UFSP1,
UFSP2, INKA1, CHST9, CHST1, CHST3, CHST7, ITGAL, CKS1B, RLF, CRTAP, CPEB1, PHOX2A, PHOX2B, SAGE1, AAGAB, ZNF114, MAGT1, PHACTR1, NR1D1, PTCH1, RAD9B, ERGIC1, CALM2, CALM3, CALM1,
GSDMC, UPK1A, UPK1B, FBXL14, LYAR, MSMB, HLA-DQB2, FOXS1, MYDGF, CHMP3, LRRC26, GCNT4, GCNT3, LPCAT3, CCDC174, BBOF1, PDK1, PTPMT1, KDM1B, SLC36A2, BTG2, SRD5A2, SRD5A1, FHOD1, GJC1,
PSMB9, PSMB8, PSMB7, VPS13D, VPS13C, BEX5, TMEM163, TMEM168, FOXN3, COL14A1, TP53I3, SLC18A3, STRC, ZNF830, LRIF1, ZPBP, SLC17A6, SLC17A7, CHMP4A, CHMP4C, COBLL1, PPP3CA, PPP3CB, PPP3CC, RPL12,
IFT88, ADRA2C, MTCH2, MTCH1, SYT2, SYT3, TIAL1, MARCO, HSFX2, DRC1, MTARC1, MTARC2, SMPD4, IFT56, PATL2, PDSS2, PDSS1, FKBP14, FBXO17, GHITM, FKBP1A, RMI2, ANKRD19P, EPB41L2, EPB41L5,
ACSS2, KIDINS220, WNT3, WNT1, WNT6, WNT4, PCNP, PACRG, UFD1, SAFB, PPP1R26, ANKS1A, OPALIN, NDEL1, PCSK5, RPL13AP3, USE1, CDC37, CCNA1, MGP, RSRC1, HLA-DMB, CASQ1, CASQ2, CDC42EP1,
ABI1, KRT34, ADCY5, ADCY1, XRCC1, SLC22A2, OPN1MW, ACACA, ZDHHC3, NUP188, OSR1, MRGPRF, BPNT1, NPEPL1, CLMP, SERPINB3, SERPINB5, SERPINB4, FAM76B, HDDC2, SPATA13, CSTPP1, GPR142, HLA-B, HLA-A,
DAGLB, HLA-G, HLA-F, RIPK1, ZNF415, POU4F2, EEF1AKMT1, ARB2A, GSTZ1, NAPEPLD, C19orf18, KYAT1, TMEM256, TMEM254, TRMT112, MPC2, MPC1, TSPAN15, FOXF1, TMUB1, MMAA, MMAB, ALG8, PDXK, ALG1,
ALG6, ALG5, PDXP, RNGTT, IQCN, ADAP2, SLK, AZIN1, NOTCH1, RAPGEF3, EHMT2, MARK2, EFCAB13, WDR13, NKX6-1, KCTD12, KCTD10, TUBA1C, TUBA1B, TUBA1A, CHMP6, NPLOC4, GPC2, GPC3, GPC4,
GPC5, GPC6, ALDH3A1, PSMD14, PSMD11, PSMD13, PSMD12, NMI, MYLK4, MOB2, CALU, RIBC2, RFC2, SPRR3, PFN2, TRIM5, PPA2, PPA1, RMND1, LRAT, NLE1, PAH, DCN, DCD, DCT,
ARCN1, HSPA4L, EIF4EBP1, INTS11, RILPL1, RILPL2, C16orf46, LYPD2, CD27, FAT2, PSG4, LSM4, COL27A1, LSM5, GAMT, PLCD1, BCL2L10, HSD11B1, COX7A2L, RYK, LHX3, SLC38A1, YBX2, CDIPT, NCOA1,
NCOA4, ZNF496, HAND2, NCR1, FBN1, IPMK, OSTM1, FANCI, HNRNPA0, IGLL1, MTX2, LIAS, SCRIB, CTSV, PDPR, TMEM94, PDP1, PDP2, UBA5, UBA3, PWP2, GLUL, NT5C1B, SDS, ACOT11,
IP6K1, ACOT13, MYO15A, KATNBL1, PRSS37, NR5A2, VAV3, NR6A1, FERMT3, TPTE2, SYNGR2, CRKL, UBAC1, FXR1, FXR2, RHBDD2, RHBDD1, CHCHD2, RPL7A, HNMT, DEFA6, DEFA5, DEFA4, SPHKAP, KIFC3,
SYNPO2, CRADD, TNKS2, HS6ST1, HS6ST2, PLPBP, TCERG1, CNBP, INTS12, INTS10, TXN2, FCRL4, PDCD1LG2, CHST11, CHST10, CHST13, CHST15, CHST14, DNAAF11, RFNG, PLD2, SCO1, RRP9, DOCK1, GRIA4,
SCNN1B, BCORL1, RUSC2, RUSC1, PPIH, PPIG, NAA50, TPPP3, PI3, ANKRD54, AMN, RASL11A, RBM20, RBM28, EPHA6, EPHA4, COL9A2, COL9A3, COL9A1, RRM2, RRM1, TSR1, TH, TXNL1, SRSF12,
IGKV3-15, SLC17A8, PIDD1, BBOX1, CRYBA1, RIPPLY1, RIPPLY2, SLC4A4, SLC4A1, DCTN2, DCTN4, RPS4Y1, MXRA5, IGSF8, TRAK2, MOB1A, ITGB2, ITGB4, ITGB7, ITGB6, ITGB8, FGR, USP36, EXT2, EXT1,
LY96, RNASEH2B, MESP2, SNCAIP, SPANXA1, SPANXA2, RAD54L, ABCB8, SPEF1, ZNF274, HERC6, CD58, ANTXR1, MAP4, PLEKHF1, FANK1, EPHA10, EBPL, HLA-DQA2, MSR1, TBX2, MAPKAPK3, SAMD9, TEKTL1, CCDC106,
AARS1, FSHB, HSFX1, KDM2A, PPHLN1, SIRPA, TRAPPC4, WASH4P, PSMG2, GLTP, GATD1, UBTF, CDCA2, CDCA5, MUC7, SPRED1, SPRED2, ASTL, RELT, RELB, ZNF593, IGF2, IGF1, ZNF335, THYN1,
NTF4, NCAPH2, CXADR, DYNLL2, CARHSP1, DNASE1L1, INF2, PTDSS1, PTDSS2, MLIP, CHCHD10, SFRP1, SFRP4, PRDM9, AADAT, EPCAM, WBP2, COL6A2, KLK12, KLK13, KLK14, PLLP, LRRK1, MRPL10, MRPL15,
PLA1A, SNCG, SNCB, DNPEP, DDX25, DDX24, TWSG1, POLN, PTGR1, PTGR2, TACO1, BMS1, MRI1, DSP, DSE, AUH, ZNF85, CAPZA3, SCARF1, DOCK2, LIN7A, LIN7C, IMMP2L, NFATC1, RPL37A,
CYP26B1, SRRT, PCDH15, ALKBH2, PVR, COL17A1, TSBP1, CDKN2AIP, CHSY3, CHSY1, TRMU, SH3GLB1, CHERP, HELQ, CLSPN, MYADM, TEKT3, TEKT5, TEKT4, SEC14L1, SNED1, KRT6B, IL18, EFHD1, AEBP1,
ZDHHC22, BPY2B, BPY2C, MS4A1, ZNF143, ZNF146, VWA2, RANGAP1, NIT2, NIT1, GPKOW, NANOG, MAPK6, MAPK4, MAPK8, MAPK9, CUZD1, THNSL1, STAT5B, STAT5A, ZC3HC1, FOXRED1, PRIM1, PRIM2, MUC19,
MUC17, MUC16, MUC15, MUC13, MUC12, SYAP1, ZNF420, CCDC181, CCDC180, NEDD8, AGXT2, WNT7A, WNT7B, CSRNP1, CSRNP3, BUB3, TMEM135, MUCL1, HCLS1, KRI1, PNPO, PHF7, C2CD4B, NSD3, RPS26,
RPS24, RPS23, RPS20, RPS28, RPS29, PREB, MIEN1, TMBIM6, ENTPD5, ENTPD1, ODF1, KIF3B, KIF3A, SUCNR1, FAM209B, FAM209A, CNTLN, EMP2, TMSB4X, CCDC25, UBE2G1, APBB2, WDR3, WDR1, MAGEE1,
ACOD1, CYS1, HSD17B1, HSD17B2, HSD17B3, HSD17B7, ALDH3B1, SLC29A2, DDI2, MRAS, MRAP, GNL3L, RFC5, RFC4, STRCP1, MRPS11, PFKP, PFKM, PFKL, APOC2, APOC1, POU6F2, ZFPM2, DOCK10, ARPC5L,
BCL2L2, ITSN2, NEGR1, TREH, AFAP1L1, SLAIN2, NPHS1, ARG1, C16orf78, TMEM50B, TMEM50A, TMED4, ARPP19, SLC6A13, CD53, SLC11A1, CD5L, H4C7, CTBP1, CTBP2, GTF3C6, GART, GARS1, ATAD2, SC5D,
MIDEAS, SCN11A, FAM20A, FAM20C, CHID1, SERINC5, SERINC1, SERINC2, ABTB1, ABTB2, CIPC, BUD13, F2RL1, OTUB2, POLR3K, DNMT1, LAIR1, SCRN2, TMEM205, SLC6A17, SLC6A14, HMGCS1, ELAPOR1, DEFB4A, TAC3,
HPD, OAZ3, DVL2, EEF1D, ADAM8, RPL9, RPL6, RPL4, SCD, WASH6P, ACO2, SLC32A1, ZNF622, RPL7, APAF1, PDXDC1, BPIFB1, CAMK2D, CAMK2G, CAMK2A, CAMK2B, ZSCAN10, JAK1, PTF1A, PRKD3,
KLF5, VPS29, RARS1, PCYT2, NMT2, PTGES2, MCM8, CCAR1, F11, TIGD6, ZFPM1, OXSM, NOP14, LCN1, BPI, DNAJC14, DNAJC11, SUPT16H, IER3IP1, NUP210, KIAA0319L, EME1, DUOX2, NOP53, HBP1,
ZNF786, ZNF789, RPP40, HOGA1, SMIM24, OR11L1, NOX1, NOX3, PGS1, MTRF1, MTFR1, MTFR2, CNKSR2, TBC1D15, PF4, TADA2B, NR2C2AP, ABT1, ICAM3, AARSD1, CLRN3, EVA1A, PALM, VNN1, HHATL,
NTAQ1, CEP250, UHRF2, PRSS1, PRSS3, GOLM2, AQP6, AQP7, AQP5, GUCY1B1, POM121, SPANXD, COL21A1, KCNS3, DARS1, GLRX5, GLRX3, S100A10, S100A14, GRK1, KLHL7, KLHL8, MAMDC2, TCTN2, TCTN3,
TCTN1, FATE1, SERPINB13, SERPINB12, IRAG2, DDB2, SYNE4, UBQLN1, TNR, UBL3, STK10, HCRT, SV2A, SV2C, SV2B, EHF, HSD17B12, KCNMA1, HEATR5B, ZNRF1, PRKCSH, RAD51AP1, SIT1, PLCG2, MT2A,
PSMD8, PSMD5, PSMD4, PSMD7, PSMD6, PSMD1, PSMD3, PSMD2, DHDDS, SPIRE1, SPIRE2, SPATA31H1, YEATS2, CST4, CST5, PLA2R1, CSTA, CMC4, SRCAP, CRNN, TOMM40, TM7SF3, TM7SF2, ATP2C2, CERS6,
CERS4, CERS5, CERS2, CERS3, CERS1, EXTL2, EXTL3, CTLA4, AP4B1, PIK3IP1, MAN2A2, SYN1, NLRC5, PREX1, NOL4L, STON2, SLC13A2, SLC13A3, RGS14, RGS12, RGS10, RGS19, UTP3, SPACDR, BTN2A2,
BTN2A1, PLAT, PMM2, RNF111, ZC3H18, GRIN1, NOP2, PHLDA3, TIPRL, CCN3, SMAD9, GOLPH3L, MUS81, F10, RAD21L1, DPT, CUEDC2, CNPY3, SYPL1, RFX3, KERA, CLIC6, ZNF3, AP2A2, NSUN5,
BRDT, DMD, ZSCAN4, VIL1, SUPT20H, ATOSB, HILPDA, OLR1, SRRM4, ARHGAP23, ARHGAP28, GALK1, EFHC1, AKR1B10, PKD1, SPG7, SCAF11, GTF2F2, CCL28, RAP1B, TOB2, TFG, CTNNBIP1, FNDC8, FNDC4,
FNDC5, FNDC1, H1-7, LLGL1, GAL3ST1, GAL3ST4, MARCKS, CGRRF1, TMEM109, HLTF, KRT5, KRT4, DACT1, INSR, SPTBN1, REC8, ZNF367, NCAPG2, HS3ST3A1, UBE2D1, APOO, APOM, CCDC51, WASHC3, NUFIP2,
NUFIP1, FBXO32, MBOAT2, MBOAT7, MBOAT4, APBA1, MORC2, MORC1, COL28A1, MAGEF1, ACBD3, MRPL40, NGF, NEK8, CCDC3, WDHD1, STAB1, STAB2, EVC2, AURKA, SKAP2, PITPNA, PITPNB, JMJD8, HS3ST6,
HS3ST5, HS3ST2, HS3ST1, SVIP, ZNHIT6, ZP3, ZP2, FBXL3, MANEA, NIPSNAP2, ESAM, ERMN, ACD, TBK1, MAGEA11, CLPS, CPD, CPZ, KRT17, KRT16, KRT15, KRT12, KRT19, PKLR, TM9SF2,
SPATS2L, NGFR, GRIA3, PLA2G4C, CMTM2, CMTM6, COL11A1, COL11A2, GNG5, GNG2, FUS, FUZ, SMYD2, LY75, SETMAR, CYBB, CYBA, RORB, ZNF471, ZNF470, ROR2, SLTM, KPNA7, KPNA5, KPNA4,
KPNA3, KPNA2, KPNA1, FRS2, GOLT1B, FCN2, CYP19A1, MTCL2, NAV2, BARHL2, TMEM187, TMEM186, ALG9, FNIP2, PDCD7, PDCD5, PDCD2, RIOX2, SEC22C, SEC22A, ITPRID2, TMEM53, MGST3, GMDS, LSR,
LSS, PISD, KIF4B, WDR75, MCF2, PIP4K2C, CZIB, CALML3, CALML5, PDGFRA, ANKRD13C, PCIF1, NDOR1, AGR2, GPAM, EIF4ENIF1, TRIM25, TRIM23, F2R, NTSR1, BAG5, KMO, UTP11, RAP1GAP2, MYL12B,
MYL12A, ECM1, NAP1L2, ABHD6, ABHD5, TWF2, MAPK10, MAPK11, FZD2, FZD4, FZD5, ASH1L, RPS18P12, PICK1, MRTO4, TARBP1, PPCS, TBC1D21, FUNDC2, ARPC4, TYRO3, AK3, AK1, TBCB, TBCA,
ITLN1, TULP1, PSMB10, PAOX, SKP2, SKP1, SEC11A, SEC11C, PCYT1A, RGN, CARD8, ABCA12, BMP2K, COCH, CIMAP3, CDH2, TIMP3, TIMP2, DDX6, SLC7A8, HLA-C, SLC7A5, HLA-E, SLC9B2, IPO4,
NRBP1, FNDC11, FADS2, CMPK2, NR2E1, NR2E3, JPH2, JPH3, JPH1, JPH4, TYK2, CEP70, TSN, MST1, SMG5, EPDR1, FITM2, CGGBP1, PXT1, PAFAH1B3, PAFAH1B2, MT1M, MT1H, MT1A, MT1B,
BLVRB, BLVRA, GXYLT1, F13A1, NOP56, GLRX, IRF2BP1, USP37, JUP, REV1, RHBDF2, NPAS3, HS3ST3B1, CIMIP2A, SNRNP48, PURB, ANXA8L1, TIMM10B, NFAT5, NBR1, MED31, FGF18, DAZAP1, IGSF11, CDC42SE2,
FLG2, LACTB, PUM2, COL22A1, CLCA4, CIAO2A, NOS1, RPP14, TESK2, CEP170, CHAT, ASL, COL5A2, COL5A3, COL5A1, UQCR10, ASAH2, CYP2W1, DHODH, SULT1C2, EPN3, EPN2, MIS18A, CD82, CD84,
ZBED1, CD8B, GALNT16, GALNT14, GALNT15, GALNT12, GALNT13, GALNT10, GALNT11, HARS2, KIRREL1, PPL, PRXL2B, LAT2, AFG3L2, TAFA1, RFC3, SLC51A, RBKS, NCAM1, TICAM1, REEP2, REEP5, REEP6, ARL6IP5,
ARL6IP4, MAPK8IP3, ANKRD1, PDGFA, PDGFB, PDGFD, FTMT, DGAT1, DGAT2, DSEL, GATAD2B, NDUFAF2, SZT2, SAR1A, SAR1B, NIPSNAP1, CHAF1A, MTRR, IL10RB, DNAJB2, DNAJB4, ECD, IPPK, CELSR1, TJAP1,
RRAS2, AGBL5, PSMA4, SYNRG, MSH4, AGPAT5, AGPAT4, AGPAT2, AGPAT1, OSTF1, UBR2, CCNC, CCNO, NCKAP1, JMY, CDC25B, CDC25A, ACAN, POT1, PM20D1, LYZL4, ZNF317, TEX35, PIF1, SMG6,
DLG4, GRWD1, LHB, AHSA1, TOMM6, TOMM7, GSTO2, FRMPD1, LARP1B, TGM1, TGM3, EIF3H, EIF3I, EIF3K, EIF3A, EIF3B, SDSL, DBF4B, DNAJB9, DNAJB8, DNAJB1, AMDHD2, RNF149, RAB28, SLC22A5,
ASAH2B, PADI1, PADI2, POLR1F, NSG1, TBXAS1, INPP5A, MSANTD4, GUCA2A, HOMEZ, CASK, TTF2, CBR3, ANXA9, ANXA8, MEST, SSX1, PFAS, PMS1, CDC20, LIN54, LIN52, MYNN, RPL35A, PPP1R12A,
PPP1R12B, KCTD7, SLC38A10, PXN, TARDBP, OPN1SW, ANGPTL1, MMP16, MMP11, TCN2, SCLT1, ALG13, ALG14, BANF1, SAYSD1, DDX52, DDX50, DDX56, HSD17B10, FAAP100, OPN1LW, WNT9A, ADGRV1, ACSM2A, ACSM2B,
JMJD1C, SS18L1, UCHL1, UCHL3, RARRES2, RARRES1, PPP6R2, DEPP1, WNT5B, WNT5A, HNRNPUL2, TRMT10A, TRMT10C, GET1, UROS, SGIP1, POLG, PSMD9, POLK, POLI, POLH, ATP5F1EP2, EPS15, ZNF649, CREB5,
ZNF641, ZNF394, ACAP2, IFT57, LPO, LPL, ARL4C, GALNT8, GALNT9, GALNT5, GALNT6, GALNT2, GALNT3, NLRP5, NLRP4, NLRP1, WDR26, WDR27, CD101, KIF1B, KIF1C, C5orf46, LOXL4, CACNG8, CACNG3,
NSFL1C, SLC25A25, POGLUT2, HPF1, SNX15, ICAM2, CTDSP2, CTDSPL, SMTN, NEUROD2, BOD1L1, MAP4K2, GPD1, PSAT1, PASD1, KHK, CT83, BRAP, PLS1, SSPN, IQSEC1, VPREB3, XPO5, XPO4, SLIT2,
MYRIP, QTRT2, TBL3, PDE8A, CCDC90B, TET1, TET3, TMEM52B, PRDX4, PITX3, MMRN1, RDH16, RDH10, TSSK1B, ZFR, CD33, CD34, CD36, CD37, SEC16A, SUCO, ACAD8, GALE, GALM, CD22,
CALHM5, FXYD2, FXYD3, MAFB, IGFN1, MAFG, RBP5, G6PC3, G6PC2, RHOC, RHOA, KMT5C, OGFOD3, ZNF480, PRPF18, NRSN2, POLR1A, POLR1B, POLR1D, GRM5, DYRK4, CTTN, EIF2S1, EIF2S3, EFR3A,
GPT, DHRS3, DHRS1, NOCT, CFAP68, ENG, FAM81B, VKORC1, PVALB, SUGP1, COL25A1, CYP17A1, CYSRT1, PFKFB3, SCIN, MAP3K2, MAP3K7, PSRC1, PRSS23, LXN, ST8SIA6, ST8SIA4, ST8SIA2, FARS2, NLRX1,
SRPRB, WAC, WAS, C1orf174, LCK, SECISBP2, RNASE3, RNASE7, RNASE6, CCDC86, ACRBP, TOMM22, FGF9, SDC1, SDC2, SDC3, SDC4, ERAP2, SGCE, XYLB, RPL31, IDH3G, DGKG, RTEL1, TXNDC16,
IQCB1, STRBP, ENC1, TECTA, LHX1, ALDH8A1, VEGFC, VEGFB, RHEB, LHX6, COL2A1, ARID5A, EXOC2, EXOC3, ANK3, CENPE, RAMP3, RAMP2, CLCF1, SSH1, CENPQ, MIF4GD, TRIB1, TRIB3, CABIN1,
ZNF766, ZNF763, ARSH, ARSK, ABCC1, BOLA2, ANKRD49, FNBP1L, SENP7, RBM38, MDFI, RYR2, SH3GL3, SH3GL2, KPLCE, UGGT2, GAREM2, GPA33, FAM9B, LYPLA2, CYBRD1, SPAG6, SPAG1, CAB39L, POFUT4,
TENM2, TENM1, TENM4, GAD2, DNHD1, GPAT2, MANF, SLC22A6, EVPL, HIC1, RXRG, GEN1, ABCA4, ABCA1, HAND1, ZNF263, RPH3A, FTSJ3, PRR27, THEMIS, IGLC2, GMPPB, RAD52, RNF32, INTS2,
INTS1, INTS7, INTS6, INTS5, INTS4, INTS9, INTS8, MPP7, PALS2, MPP4, MYLK, GORASP1, PPRC1, SUMF2, SUMF1, SURF1, SURF2, SURF6, VPS50, UTP6, PLXNA1, MAP2K3, MAP2K7, MAP2K6, ACY3,
KDM5A, KDM5B, CIMIP2C, WIZ, HMX1, CPLANE2, CACYBP, PRPS2, LUZP6, C6orf120, SPN, UGCG, SDK1, THSD4, RETREG1, ZC3H15, TP53TG5, XPA, GPT2, CREB1, DPYSL2, TMC6, TMC8, LARP4B, SYNDIG1,
VCL, TUBG1, CLEC14A, CLCN4, DNAJA2, DNAJA1, UTRN, MRPL22, RNF130, RNF138, GID8, MYO1G, MYO1E, MYO1B, BCR, LGALS9, LGALS8, LGALS7, MYO16, MYO10, LPGAT1, LGTN, SLC39A13, SLC39A14, EIF1AD,
BMP3, CHD2, CHD9, SKIC2, CAPS, MPG, MCPH1, CYRIB, ZFP36L2, ADH6, RMI1, CIART, REPIN1, LMBRD1, TAS2R16, DBNL, PHPT1, CFAP263, BRF2, CYSTM1, RRP12, RRP15, ATOH1, SLC37A2, BFSP1,
MMP24, TCAIM, B3GNT4, B3GNT5, B3GNT6, B3GNT7, B3GNT3, GINM1, MRPS34, TBC1D4, KRT78, PRKAA2, PRKAA1, ATG16L1, ATG16L2, DDX21, DDX28, PARD6B, PARD6A, MTNAP1, SPEN, TIMM8A, TIMM8B, NT5M, GNAZ,
CRYGD, NCCRP1, SLC44A1, COQ9, C1S, COQ6, COQ2, HBM, MUC20, MUC21, RFX6, RECQL, HIPK3, LARP1, LARP7, ATMIN, LGR6, CDKN1C, CDKN1B, FERD3L, SLC35B1, SLC35B3, IGFBP6, S100A3, ANKRD11,
BRI3BP, TUSC3, GNG10, URB2, SEC24A, SEC24B, TRIM39-RPP21, NUDCD2, TIMMDC1, NUDT14, STX8, IFI6, STX2, STX5, GNPTG, TMEM143, KIF2B, ENSA, KIF27, KIF22, SMURF1, SYCE3, CCDC30, NECAP2, COPG1,
PDZK1, GTPBP4, GTPBP2, TMEM89, PLK4, POLQ, MAGED1, ZBTB38, NEUROG3, ZBTB33, ZBTB32, TRIM41, IVL, NEB, PLP2, TTLL8, DBF4, NOA1, CCNE2, CCNE1, GCC1, PSME3IP1, TRDN, SYNGR3, CRP,
CRX, CRK, SGO2, CR2, AOX1, TIMM9, NOC4L, PKN3, CSNK1E, GLIS2, GLIS3, GLIS1, C1QB, DCP1B, VPS26B, TSSK2, BPY2, MTA3, MTAP, DIMT1, RPS6KA3, RPS6KA6, FTCD, SPP2, ACTL7A,
DZIP1L, PPP2R3B, NQO1, ZPBP2, LEFTY2, SHISA5, COX11, BET1, MTRES1, ALCAM, TPM4, TPM3, FOXB1, TPMT, TJP2, RHPN2, TUB, TDRKH, PNRC1, PRLR, TMEM79, SLC3A1, CTDP1, FSCN1, SMCR8,
RDH11, ZSCAN23, TDRD9, WDR55, MBTPS2, MBTPS1, HPGD, KIF20A, RPL26L1, RPL36, RPL34, RPL35, RPL30, ATF5, ATF3, SDF4, PTGER3, SNRNP25, TNFRSF8, GUCY2D, GUCY2F, SENP6, SENP5, SAMM50, F7,
INS, GFPT1, ECHDC1, SLC2A14, BSN, BSG, PLSCR4, NCKAP1L, DNTTIP2, CNFN, SARDH, EEF1E1, CYP1B1, IRS1, CA2, ARSI, PMF1, ROBO2, CYP4F12, CYP4F11, TRPV6, IARS1, POSTN, AVPR2, DCTD,
SLCO4C1, ALDH16A1, THRSP, GCKR, NAA16, UBE2K, UBE2M, UBE2Z, NRROS, ANKRD12, CRIM1, CRY2, F8A1, F8A3, SPRR1B, KATNIP, HAUS7, HAUS2, SLC5A12, MYD88, COL26A1, TOMM70, NXT1, MARCKSL1, UNC45A,
EBNA1BP2, ARHGEF12, D2HGDH, SLC39A5, MTHFD1L, REL, TRIM72, SP7, SCAF4, RBM7, RBM6, RBM3, ACTBL2, CAD, COA5, COA6, ARSD, ARSF, CEPT1, CA6, ARSJ, UFC1, FBLN2, FBLN7, CYLD,
LYNX1, SCN5A, MOAP1, ZNF234, MRE11, TGFB1, TGFB2, TGFB3, MTERF2, VAMP5, VAMP4, C19orf33, VRK3, NR2C2, NR2C1, ALPK2, SLC23A1, HSPH1, GIMAP8, MYOM2, FBXO2, TAL1, SNTB2, DNAJC1, MID2,
GOSR2, FLII, SELENOI, PLXNB2, KDM6B, SLC20A2, CC2D2A, NAGK, PGAP1, PGAP2, WLS, MFAP4, HBS1L, GYPA, TNFSF13, TNFSF12, TNFSF10, SFXN4, SFXN3, CCT8, CCT7, CCT5, STAG3, ASPA, CMBL,
C1GALT1C1, IMP3, IMP4, ATP1B3, TFB1M, MORN3, KHSRP, TIMELESS, FANCD2, GRIA2, GRIA1, MED10, MED19, MLEC, SLC30A8, SLC30A4, SLC30A7, SLC30A1, SLC30A3, SCNN1G, EML5, CNN2, CHAC1, IGKV3D-15, SH3BGRL2,
RPL13A, EFNA1, CLCC1, ESRRA, ESRRB, RPP38, RO60, RPP30, FDPS, TFPI2, BATF, CRLS1, RAB3A, STAU1, CEP152, HP1BP3, CEP20, MPPE1, COL8A2, COL8A1, CBLC, CBLB, PNISR, CYP2U1, LIN37,
NOL4, NOL6, FAM156A, DPYS, CD300A, C6orf58, NUDT3, NUDT5, NUDT7, COL16A1, LARS1, OPN1MW2, RPLP2, RPLP1, SLC16A1, SLC16A3, ARHGAP30, ARHGAP35, TTN, SLC15A2, SLC15A4, PQBP1, SLC22A13, ABCF2, PRKAB2,
DDR2, DDR1, MBD3L1, DSG2, DSG3, NRBF2, RALGAPA1, GARIN2, GARIN3, GARIN4, GHRL, FYRD1, DCUN1D4, ATP5MK, AIFM3, IL17RD, UCP3, TES, RAP2C, CCN2, OSBPL9, OSBPL3, OSBPL6, OSBPL7, MICOS10,
SS18, LMO1, LMO2, LMO7, ATPAF2, LARS2, GJB1, GJB2, PSMC2, PSMC3, IFT172, CDKN2D, EDEM3, EDEM1, SAP30L, PERM1, RIPOR1, AGTPBP1, NME3, PID1, TIAM2, GLCE, AIF1L, COLGALT2, TPST2,
MCM7, DUSP11, IFT25, PKMYT1, PTGR3, CCDC62, CABS1, OSR2, PDZD2, SGPP1, C8orf44, UST, NRAS, PACS2, MRPL55, MRPL52, DRC9, FDX1, PPP1R10, SIRPB1, ATXN3, LASP1, MICALL2, CRISP1, EBAG9,
KPTN, RRAS, NCF1C, SPRY4, AMBRA1, SLIRP, CCNB3, CCNB2, GBF1, CASP6, CASP8, DOLPP1, AKT3, UPB1, PKD1L3, SRP14, NCF2, NCF1, BOLA2B, UNC13B, DEGS2, CNTNAP2, MAP7D3, HORMAD2, HORMAD1,
GLYAT, IRAK2, IRAK3, IRAK1, IRAK4, CEP290, ACVR1B, TESMIN, SOX13, PDLIM7, ZDHHC1, ZDHHC2, ZDHHC4, ZDHHC6, ZDHHC9, ZDHHC8, HES5, HES6, CAPNS1, DYNC2I1, GPR155, PPFIA2, HGS, HGF, HUWE1,
EYS, MBLAC2, PLXDC2, WNT3A, RAB19, RAB12, RAB1B, SLC35G2, COX20, SMUG1, FOXA3, TINAGL1, SEC23A, SEC23B, URM1, GAK, PON3, NDST1, NDST2, ZNF664, GFRA4, GFRA1, GFRA3, SLMAP, NBEA,
GLUD2, UGT1A8, UGT1A9, UGT1A4, UGT1A7, UGT1A3, MCEE, CD163, ADIPOQ, C1orf116, JRKL, MUC2, MUC6, CRB3, SPATA31F1, ADRB2, ZEB2, ENOPH1, FGL1, CXXC5, HOMER2, THAP2, PPP1R9B, SCMH1, PRELP,
CROCC, KATNB1, SCGB3A1, SCGB3A2, ERV3-1, TXNDC8, TXNDC2, CD209, CD207, PPBP, NUP54, VEZT, HAVCR2, CREBL2, PLIN5, PLIN2, PLIN3, SMAP2, ARPC1A, THAP11, CCN5, FLYWCH1, PTGES, TRIM36, TRIM35,
KALRN, MOCS2, CD276, ATP5MJ, ERG28, CD19, N4BP1, HEATR1, DEDD, FCGR1BP, FCGR1A, GNL3, GNL1, IMPA1, PLAGL1, METRNL, SLC46A3, ADHFE1, SDR9C7, ALOX12, INPPL1, ASF1B, GLYR1, PALB2, RPS15A,
QARS, ADGRE5, HPCAL1, PI16, LDOC1, LCLAT1, NIPSNAP3A, SLC26A3, SLC26A6, SLC26A9, ARFGAP2, BMF, PEMT, CLTRN, PPP3R1, SCG5, SCG3, BYSL, SQOR, GIP, SCCPDH, GPR162, SERP1, COLEC12, UHMK1,
QRICH1, USP21, ADAMTS3, RP1L1, CDH6, C1orf56, ZNF506, FGD5, FGD4, FGD6, FGD1, FGD3, FGD2, NPAP1, TSLIG1, SLC5A1, SLC5A2, SLC5A9, ZBTB6, ZBTB4, CUL4B, EQTN, FMNL1, NR1H4, NR1H2,
RNF216, MED25, YARS1, NVL, LAX1, STAM2, ZCCHC7, RENBP, ARID3A, NECAB1, RAE1, ST14, ST13, PLEC, BTN3A3, FNBP4, YTHDC2, MYO7B, SEC23IP, WIPI2, PKDCC, RAP1GDS1, PDE6B, PDE6A, PDE6G,
RBM12, RBM10, RBM17, MVK, ALK, RRN3, LILRA5, P3H4, SCAND1, IAH1, CYB5R2, CYB5R1, TGFBR3, MLLT10, BCAR1, DEFB103B, DEFB103A, INHBC, CFAP70, MALL, MAL2, CD4, CD7, NUSAP1, MAS1L,
PCOLCE2, NR1H3, COL20A1, RYR1, RYR3, GOLGA1, GOLGA7, ENPP6, ENPP4, ENPP3, PTMS, SLC6A19, SACM1L, TIMM22, SLC33A1, UPK3B, LDHD, H1-8, PLEKHG5, AIP, RNF10, COL7A1, LAPTM5, STK40, COL4A6,
COL4A5, COL4A4, COL4A3, COL4A1, HIBCH, HLF, TMPRSS11B, TMPRSS11D, EDA, LRGUK, ATP6V0E1, ATP6V0E2, GGCX, KHDRBS3, GGCT, LHCGR, GJA1, EIF2B5, MYT1L, CFHR1, ZMAT5, TARS1, PSMA6, S100PBP, CPPED1,
NDRG2, NDRG3, SRSF4, SRSF7, SRSF3, SRSF9, CISD1, CLNS1A, INTS13, MTRF1L, TSSK6, SRF, PLAUR, PIGF, PIGL, PIGM, PIGN, PIGO, PIGQ, PIGW, PIGX, COL19A1, HNF4G, PUDP, MLH3,
WEE2, AKAP1, AKAP3, DNAJC8, DNAJC9, DNAJC3, SORT1, GOSR1, SPAG16, SPAG17, SRP9P1, ACR, MEP1A, ANGPT1, GUCA1A, GUCA1C, GUCA1B, HAAO, TAOK1, SLC22A12, SLC22A11, NSMCE1, ARHGDIG, ARHGDIB, TOP1MT,
CES1, CES3, CES2, MDP1, FAM3B, TBX22, FPR1, SSC4D, IMMP1L, CYP26C1, DPF3, DPF1, VPS45, BLMH, ST8SIA3, KLF10, GASK1B, ZRANB2, GRXCR1, CD300E, BPIFA2, HHEX, PITPNM2, CPED1, AAK1,
ZDHHC15, ZDHHC14, ZDHHC11, ZDHHC13, ZDHHC12, PRKAG1, PRKAG2, ZDHHC19, ZDHHC18, NCAN, PTER, DDX46, LSM14A, NFIL3, HINT2, HINT3, OR2A4, COL10A1, SNORA25, PCDHGA10, IZUMO4, CD300LG, ARFGAP3, ARFGAP1, GPR161,
ZNF436, ZNF431, RAB4B, ATP6AP1, ACOT2, RBBP9, RBBP8, RBM34, GABRB2, NARF, TENT2, FOXD3, CAPN14, CAPN10, SLC35D2, COX7B, COX7C, RNASE4, THUMPD3, AFDN, NKX2-2, NKX2-5, CCIN, CDC6, TMEM98,
GNAI2, GDA, RPS11, RPS17, RPS16, RPS18, TINF2, PTPRF, PTPRC, PTPRA, PTPRO, IFT20, DMP1, RC3H2, MAP1LC3C, DYNC2I2, EIF4A1, TLE1, PWWP3B, LTBP4, LTBP3, MBD6, REXO1, SLC25A16, SLC25A14,
TUBA3C, TUBA3E, TUBA3D, COX6B1, CLDN2, CLDN3, CLDN5, VEGFD, FIGN, LGALS7B, IRF3, IRF6, IRF9, IRF8, SNX29, ZBTB11, ZBTB17, PYDC1, ACMSD, NXPE4, TELO2, HPRT1, ISOC2, ISOC1, WASL,
GCAT, DSG1, AKR1D1, MAS1LP1, GAPDHS, AGL, AGK, PIK3CD, PIK3CG, COL11A2P1, CSDE1, COL1A1, CTH, PRADC1, CD48, CD47, CD46, CD40, FAR2, PAK4, PAK1, NSDHL, KCNG1, KCNG2, ARGLU1,
DRC4, NUBP1, SCN10A, WASHC2A, GKAP1, CHPF2, FYB1, FCGR2A, OLA1, CUL1, CUL2, FCER2, ANXA13, MRPL1, CD79B, CD79A, SLPI, GFUS, LDHAL6B, APMAP, CATSPERD, TMA16, NR1I2, FAM234A, TMEM231,
SIN3B, TAB3, TAB2, TAB1, TMCO2, CXCL14

Set: membrane-bounded organelle
Organized structure of distinctive morphology and function, bounded by a single or double lipid bilayer membrane. Includes the nucleus, mitochondria, plastids, vacuoles, and vesicles. Excludes the plasma membrane. (Gene Ontology, GO_0043227)
